Organism: Homo sapiens
Source: miEAA, miRTarBase mature

microRNAs (11):
- hsa-miR-93-5p
- hsa-miR-20b-5p
- hsa-miR-106b-5p
- hsa-miR-17-5p
- hsa-miR-652-3p
- hsa-miR-3123
- hsa-miR-5739
- hsa-miR-8074
- hsa-miR-155-5p
- hsa-miR-20a-5p
- hsa-miR-519d-3p

microRNA set: PNPLA4
